Organism: Homo sapiens
Source: Harmonizome dataset COMPARTMENTS Text-mining Protein Localization Evidence Scores
Set type: cellular component
Association: protein-cellular component associations from automated text-mining of biomedical literature
Measurement: association by text-mining

Genes (1640):
CFTR, RHO, FN1, NOTCH1, DNAH8, TPM3, BMPR2, CD59, CD4, ERBB2, DECR1, KCNJ11, ABCC8, ABCB1, PTPN11, ERVW-1, SEBOX, PTPRD, EGFR, CASP3, PTPN12, CD44, ADAM17, TGFB1, CD55,
INS, BMP4, ST14, SRC, ITGA4, TNF, BAX, BMPR1A, KCNQ1, AKT1, RBM10, BMP2, C5AR1, NOX1, CHRNA4, TSPAN16, PSEN1, LHFPL5, PPIF, NOX4, ITGA2, FURIN, HLA-B, INSR, TSPAN1,
ADCY2, LCK, TYROBP, KCNE1, TSHR, SDC1, MICA, NUP153, PTPN3, CD9, NOG, CD81, MGAM, CA12, TNFSF13B, MUC1, SDC4, PRF1, TRAC, FGFR3, ATP4A, ATP12A, MUC4, CD46, ADAM10,
SELL, ERN1, BMP7, TMPRSS4, VCAM1, CDH1, NUP98, TMPRSS6, BMPR1B, ITGA5, CYBA, BCL2L1, NCSTN, SMO, APH1A, PIGA, BACE1, CDSN, BST2, CA9, RET, PTCH1, MADCAM1, ERBB4, CR1,
ERBB3, TMPRSS2, CASP9, NUP214, CD47, CD247, ITGA6, EIF3A, CASP8, RANBP2, COL17A1, EPOR, KCNJ8, OCLN, HPN, TARP, CD82, GHR, MET, LHCGR, ICAM1, CD79A, NOX5, HAMP, CA14,
APP, LAT, IL2, PSENEN, CALM1, CALM3, CALM2, FSHR, TLR4, KCNJ2, FASLG, ANXA5, BSG, ALB, ALPP, HM13, CD53, CD151, SCTR, ADRB2, ALPG, ALPL, SYK, PTS, TNFRSF1A,
ITGB3, GYPA, GUCY2C, NOTCH4, IL2RA, FGFR1, CA5A, RAC1, RAC3, TPR, SIRPA, CD79B, TP53, CD3G, KL, TGFBR1, FGF1, FGFR2, FYN, TMC1, NPR1, CA5B, SPINT1, PLN, ABCC1,
CLCA1, DAG1, NUP107, CA6, CA2, HTR3A, CCR5, PDPN, CD63, JAK2, NUP62, CXCL16, FXYD1, ANO1, CA8, JUN, BMP6, AQP1, GRB2, IL6, KCNMA1, SELP, SMAD4, TFRC, TJP1,
KNG1, HLA-A, LAT2, CLCN3, CD40, IGF1, ITGA2B, ANK1, NUTF2, LDLR, ADAM12, NRP1, CA7, VEGFA, RGPD3, HBEGF, TNFRSF1B, IL3, TGFBR2, CATSPER1, CANX, TMEFF2, SPP1, SCN4A, NOTCH3,
CD3D, TMPRSS3, SDC2, CLCA2, SLC2A1, RAN, CA13, DLK1, F3, NPC1, CD37, LYN, ITGB2, TNFRSF13C, HGFAC, NPPA, MMP2, NGFR, KCNJ12, RAMP1, CYBB, CD34, ANO6, ITGB4, FST,
SMAD5, GNRHR, CSF1R, CFP, SCN3A, IFITM1, NGF, ATP11A, SCN8A, KCNA2, SOD2, KLRC3, PRNP, IL6R, SLC6A4, SLC4A1, KIT, ITGB1, CORIN, ADAM9, KCNE2, NRG1, ACVR1, MMP9, MMP14,
GYPE, ABCG2, GJA1, CD38, VCL, ATF6, VWF, ADGRE5, LAMB2, MC4R, CDCP1, ADCY10, CLCA4, KCNE3, FCGR1A, EFNB1, PAG1, CRIM1, P2RX2, CSF2, ITGAM, CA4, HGF, PKD1, CALCRL,
IGF1R, ANO2, PLAU, ACVR2A, CA3, ASIC1, CD58, TYRO3, CLEC2B, GNA11, CD69, PRLR, CDH2, GRIA1, CHRD, IL1B, TAPBP, NOX3, GNA15, PTPRA, AIFM1, GET3, RYR1, CXCL12, ITGAV,
FGF2, SHH, FGFR4, CD40LG, PARP1, PSEN2, KITLG, SEMA4D, SCN5A, SELE, RAE1, JUP, GYPC, CAMLG, BCR, IFITM3, OPRM1, XPO1, ITGB7, KLRK1, GSTA1, CEACAM1, GSTA4, BNIP3, EIF2AK3,
CXCR6, NUP133, STAT3, GSTA3, FCER1G, TNFSF10, FLT1, GSTA2, CD19, PTH, CD36, ITGB6, DUOX1, NCAM1, DMD, STX1A, CA1, FCGR2B, PTPRZ1, KCNH2, EPB41, ATP7A, C1R, BEST1, LRIG1,
MPL, FXYD3, P2RX4, SDC3, ITGA3, RANGAP1, CMTM5, KDR, SCARB1, SEMA6A, SEC61A1, BCL2, ITGB8, ACE, TSPAN8, SMAD2, CLCNKB, TMC2, C9, ABCC3, KCNC1, BACE2, KLRA1P, EFNB2, PLXNB1,
PMP22, DPP4, NUP88, RAC2, SCARB2, HRAS, FGF23, GLE1, CAT, JAG1, MUC16, TLR2, CLDN1, CLPTM1L, CAV1, JAK1, CHRNB2, MSN, DSCAM, LRRTM2, SLC11A2, MGAT5, ACVR1B, CLDN7, ABCB4,
B2M, TF, LRP6, IFITM5, IFNAR2, PTPRF, NOTCH2, CXCL8, SLC11A1, NXF1, ID1, TXN, DLL1, RANBP1, RAMP2, RAG2, DUOX2, LBR, CLEC10A, ITGAL, LAPTM4B, EZR, NUP93, FXYD4, CALCR,
SELPLG, CSK, HJV, SLC26A2, PXN, KCNJ1, NPR3, FLT3, LCP2, PLCG1, DSG1, FOLH1, TRHR, GCG, CXCL9, SLC6A1, NOTCH2NLA, FZD1, AVP, TNFRSF13B, OCSTAMP, LY96, MYD88, CALCA, KLRC1,
CALR, NRP2, SLC37A1, HLA-C, CLEC3A, NUP155, IGHV3-30, COL13A1, RDX, CDC42, ACVRL1, LPAR3, ATRN, DPP6, CD276, TNC, PTPRB, KLB, NOS3, KCNJ3, LGI1, SLC3A2, NOXO1, SMAD6, NHERF1,
CSN1S1, WFS1, RBPJ, ACKR1, SLC26A6, SLC8A1, ZHX2, CXCR4, ROS1, CD5, NPC2, LRRTM3, CTLA4, ADGRE2, PTPN1, ABCC6, ANO3, CLDN4, DSG3, CXADR, C1S, NOXA1, CTNNB1, SLC3A1, SMAD9,
ACVR2B, ESR1, EDNRA, PTPRJ, ITGAE, ABCC9, TAC1, POMC, GPER1, PLXNA2, CLCN2, P2RX1, AHCTF1, KREMEN1, FOS, THPO, ADAM8, RHAG, PLA2G1B, CFH, THBS1, VDAC1, C3, STEAP1, GNRH1,
IL4, NPPC, TSPO, CX3CL1, IFNA1, P2RY2, PIGR, GLB1, SLC26A5, NEO1, THY1, TMPRSS11E, CD27, GP2, TACR2, CX3CR1, CSN3, ADRA1B, GDNF, GDF5, STT3A, PTPRS, LEP, AVPR2, MAPK3,
TMPRSS15, PTPRN, EMB, ADAM15, FLRT3, CSF2RA, SORL1, F11R, AGER, CD72, TRPV1, TREX2, PDGFB, IRS1, LRP5, NCF2, LYZ, ANPEP, SMAD3, KRAS, MAPK14, CD33, LAMP1, NCF1, SLC24A1,
FCGR2A, OGT, RAMP3, PCDH11Y, NPTN, P2RX7, RYK, ROBO1, GJC1, TIMP2, PKD2, MC1R, HSPA4, AXL, MC2R, CNR1, LEPR, CHRNA2, CREB3L3, BMP1, PCDH11X, RTN4R, FZD2, EMD, KCNE5,
MME, ASIC2, SFTPC, GJB2, TEK, SLC29A1, CSF3R, EDN1, IFNAR1, KCNN4, PYCARD, NPHS1, FCGR3A, CLDN5, PDGFRB, GDF9, PLG, CDH5, SI, STIM1, RHD, L1CAM, SLC4A3, ZNRF3, PTEN,
M6PR, EPCAM, GOLPH3, C6, ANO4, GP9, SLC16A2, CD7, RHCE, CD48, PRSS8, CSF1, MUC13, PAM, NTSR1, POPDC1, CCKBR, ID3, SEMA3A, SEMA4C, TENM1, MBTPS1, CD2, GRIA2, GDPD5,
DRD2, PMEPA1, THBD, ANO5, KLRC2, PRL, CEMIP2, CCR2, ADAM28, CNTNAP2, TMPRSS11D, CLN3, PRKN, VAV1, TM4SF5, TMX1, SLC26A3, ICAM3, AFG3L2, GRM1, PTPRM, LINGO1, LMAN1, PROCR, CD22,
KCNA1, CD300LF, PTPRCAP, TLR3, YME1L1, CRB1, SLC19A1, CBL, XBP1, LPAR2, STAT1, AAAS, LRRN1, LGALS3, IGF2R, TLR9, KIR2DS4, TACR1, CHRM3, TREM1, ADAM2, PROM1, LIFR, GPNMB, LRRTM1,
CLN8, TNFSF13, GJB1, HSF4, KCNQ2, PTK2, VIP, NUP35, ADORA1, CCND1, TMEFF1, NCF1C, CLEC5A, MUSK, CCKAR, NSF, BMP15, SMAD7, SLC12A1, CXCR1, UPK1B, GSK3B, CD80, ESAM, SORT1,
TAP1, MRAP, GLRA1, REN, MUC12, NTS, INSL3, AQP4, CATSPER2, PTPN6, CNIH2, ORAI1, TLR1, MOG, SST, SLC46A1, PLXNA4, SLC26A4, CCR1, AQP2, TMPRSS9, CCK, NUP85, ATP2A1, SPG7,
C5, ATP7B, TRPA1, ITM2B, DNM2, CD70, FADD, C3AR1, VKORC1, KREMEN2, JAK3, AQP3, PLP1, GLI1, SLITRK6, SCNN1A, SLC31A1, SPPL2A, ILK, PLXNA1, ADGRE3, C4A, ADM, BEST2, ACE2,
UPK3A, KCNA4, FCRL1, CHRNA1, HCN2, ANO9, LRIG3, MPO, C2, CCL2, DDR1, DNER, RAG1, TENM4, SLCO1B1, TJP2, APLP2, SLCO2A1, BEST4, PLXDC1, CLDN3, GRIA4, OXTR, NUP50, DYSF,
GABBR1, EDNRB, RGS9BP, TSPAN7, GPHRB, GPHRA, CREB3L4, TRH, EPHB4, RER1, PTGIR, MTOR, RUNX2, SEH1L, PTPRC, TRPV5, AREG, KLRD1, CLTRN, HPX, SCAP, DNTT, PTPRK, CACNA1S, CEACAM6,
TRPM8, KCNV1, MMP25, TRDN, RNASEH2A, FLNA, NUP160, LPO, RPN1, NECTIN1, NMBR, SLN, MRC1, NXT1, TLR7, STEAP4, TNFSF8, F2R, DIABLO, STEAP3, ABCG4, PTK7, FPR1, PTPRH, CLEC1B,
DSP, SCNN1G, C8B, HLA-E, ATP6AP2, MAG, MUC17, CLRN1, FPR2, C7, CD209, FCRL3, GRP, APOE, IL5, SLC34A1, ADAM22, TMC6, NNT, ANGPT1, SEMA6B, ITGA1, SLC40A1, PDLIM7, RXFP2,
MPZ, ABCA9, DCSTAMP, HCN1, SLC13A1, KLRB1, DGKQ, DSC3, LRP2, B4GALNT1, RHCG, SIGLEC7, A4GALT, TMED10, VIPR1, PSMA7, SLC4A2, LRIG2, MARVELD2, COLQ, TRAF6, KCNE4, ENG, TRPM5, SPTB,
ST6GALNAC3, CKLF, NTN1, NRXN1, DSG2, SPN, MEGF10, TRPV4, SEMA5A, CSPG5, NRG2, PTPRU, CLIC1, CLCN5, LPAR1, IL4R, ACOT7, LTK, ZP2, TJP3, ICAM2, LILRA6, LAPTM5, MAN1B1, TNFRSF12A,
CSMD3, KCNA5, NUMB, B4GALT6, UNC5A, TFR2, OPRL1, CD86, SERPINE1, IL1A, ADGRB2, CYB5A, NTRK1, SLC13A2, ALK, CRHR1, HAS1, HCN4, FRRS1, ZP3, GPR34, SEC13, MSX1, BANF1, TFF3,
TRAF3, GNAQ, GHRL, KLRC4, ZFYVE9, FXYD2, SSPN, DMRTA1, MMP1, ANKH, GCGR, WARS1, CREB1, SLC12A3, SERPINC1, BMP5, HMGCR, VEZT, RHBG, NPS, CSPG4, TYK2, NPR2, MUC2, LTA,
TYR, NRCAM, SYT1, PALS1, TACR3, ADAM23, SLC25A17, KCNB1, ENPP1, ADRB1, MAPK8, MST1, IL7R, TMPRSS5, TMBIM6, SH2D3A, SLC6A7, PTGS2, KIR3DL2, P2RX3, SIGLEC8, MGAT1, TNS1, VANGL2, ENPP2,
CARS1, PODXL, AOC3, PROS2P, BTC, SLC6A2, IL1RAP, RIC3, TRPV3, SLC19A2, SLC16A7, NIPA1, BAMBI, LAG3, SLC1A5, FGF19, TNFSF11, MBP, FZD4, SEMA6D, WNK1, KIRREL1, NUP50P1, NPTXR, PKD2L1,
SLC5A5, LTB4R, MICB, TPSG1, PRSS36, GP6, CNMD, BSND, TM4SF1, ADGRE1, CHST8, CSMD1, RTN4, CD300E, PLXND1, CRYGD, SLAMF1, G6PC1, OR10A4, RXFP1, AMHR2, KCNJ5, WNT3A, EPHB2, SLC25A3,
CASR, SLC12A7, CD93, CLPTM1, GDF2, TBXA2R, DUOXA2, CASP2, PLXNC1, MSH6, HBA2, IL7, KCNQ3, FLRT2, MAVS, BDNF, MEGF11, NFKBIA, SLC10A2, XIAP, CRB2, ENPP3, AMFR, LEMD3, HFE,
IL2RG, IL15, F2, CRYZ, EPHA1, TM9SF3, BIRC5, CCL3, COL25A1, GJA4, IL10, WNT2, NRG4, ACHE, DGKA, PTPRG, LAP3, HBA1, FKBP1A, SLC4A4, CASP7, PLAUR, CFB, RHBDL1, CADM1,
PTHLH, CTU2, UNC5B, TGOLN2, CRP, TALDO1, ABCA4, TIMP1, CREB3L2, CGN, SLC39A4, RAET1G, GNLY, IGF2, HEPH, ST8SIA2, ADORA2A, GRINA, TMPRSS13, ADAM11, NRTN, BMP3, LAPTM4A, ALCAM, ITM2C,
VAPA, CD99, UPK1A, P4HB, MIP, PGRMC1, PCSK6, DUOXA1, CLN6, ABCA1, SLC1A3, FCER1A, LGR4, NDUFA1, LYVE1, ACP3, PTN, MERTK, PSPN, PEAR1, FAP, ABCA6, DDX47, NUP205, GLP1R,
TPTE2, HMGA1, CLEC4A, TCF3, RNF43, ANO10, SLC35A1, EDN3, EREG, CACNA1G, CTNND1, HSP90AA1, IL1R1, ST6GAL1, PLPP3, KIR2DL2, GPR61, PTGDS, DDR2, TMEM98, GRIN2A, ASPN, CFI, TGFB2, ADRA2A,
TMPRSS7, GZMB, DCC, CD8B, SUCLG2, PTAFR, TPTE, WNT1, CXCR2, MMP7, GJB3, INSIG2, MARK2, CD84, CLDN16, NLGN1, CELSR3, TAS2R1, ADRA1A, SLC26A9, PIGT, LRRC8A, CTSB, TOMM40, IHH,
PIEZO2, AIG1, MRPS7, SLCO2B1, EMP1, ANO8, ELANE, CBS, CXCR3, TIMP3, SOX9, CLEC4M, CASQ2, AQP10, PPIG, PTPRR, BCAM, HRH1, SLC67A1, UPK2, FES, HTR2C, CR2, TRPV6, UNC93B1,
SLC16A3, CATSPER4, FCN3, ENTPD1, MFHAS1, GET1, TIE1, CLU, RPA3, GPR39, NFAT5, STRA6, LAMP2, NFASC, PCSK7, ADGRL1, ENTPD2, INSIG1, ABCA8, CEACAM8, CHRM2, CKAP4, EPO, MNX1, EMP3,
ICAM4, LGALS4, LETM1, USH2A, TM9SF1, STK4, PLXNB3, ACTB, SLC2A10, LGI4, CSMD2, TNFRSF11B, GALR3, ABCC4, GALR1, GCC2, NRG3, CTSD, BCHE, THUMPD1, CNGA3, ACKR5, FITM2, CDH11, RAPGEF1,
ZP4, GRM2, CARD17P, ACTG1, HRH3, TMEM144, MEP1A, CLN5, KIDINS220, RHBDD1, CFHR1, CD1D, RAET1E, CPD, OPALIN, ADGRB1, CASQ1, KIRREL3, SYT2, SPINT2, HGSNAT, VEGFC, CD74, ALYREF, EPHB3,
RRAS, FTL, PKHD1, DKK1, PROS1, FCRLA, PRKD3, TRPC3, UBL4A, MGAT3, CELSR1, KCNJ4, PTPRO, ATP5PO, SLC2A2, PKD2L2, PHEX, CATSPER3, PPARG, SLC27A1, GRPR, MCOLN1, TMC8, ABCC2, ZP1,
MCTP2, PRIMA1, LGALS7, PRRT2, CABP7, SLC20A1, ROBO4, ABCB9, TLR10, NRAS, SPARC, TLR5, CDKN2A, NPC1L1, LMTK2, SGCD, F2RL1, GGCX, BCL2L11, SHISA9, SLC5A2, HTR3B, AQP5, FTH1, PLCG2,
PTCRA, BCAP31, SGCA, KIR3DL1, STAT6, FXYD7, BGLAP, MSX2, IBSP, GHRH, GP5, PGF, SOD1, NHERF2, CDK2, OGDH, MS4A3, PYY, WNT5A, GAS6, MFRP, TMX3, KCNC4, DHFR, PRAF2,
GNRH2, PIGM, SLC7A11, IL18BP, CTDNEP1, APBB1, SERPINH1, LAMA2, LY9, PDXP, TRPM4, COL7A1, ABCG1, UCP1, TNPO3, FITM1, ADRA1D, PMEL, SYP, PRP4K, FZD8, CD1E, MCAM, PLEK, NUP37,
IFNGR1, CLEC2D, TMEM127, SLC25A1, SLC12A6, SLC22A8, KCP, CRH, SLCO1B3, IGSF9, SLCO1C1, STAC, GPX1, MC3R, TOMM20, ADAM19, MPZL1, OR8B8, OTOP3, OTOP2, HK2, OR10A5, OR5P2, OR8D1, OR8D2,
SIT1, DPP10, DLL4, ICAM5, ATP2A2, CDKN1A, TLK1, CCR3, NCR1, GPAA1, S1PR1, FGF21, LTF, MUC3A, PNPLA6, SPPL2B, HLA-DMA, MAL, PPBP, DGAT2, CFHR2, AQP7, UTRN, LAX1, VAMP2,
SLC9A1, PGR, ABL1, LRRC19, MAP4K5, F7, SEMA4A, HNF4A, LMNA, C5AR2, TRPM7, SLC7A9, FGFRL1, ITPR1, RBMS2, CHPF, ASGR2, OSM, GAPDH, FUT7, MFN2, FOXP3, JAG2, LAYN, SLITRK1,
SLC13A3, FCAMR, SSTR2, PTPN13, KLK7, STEAP2, UCP2, CDH23, MARVELD3, ULBP1, EPB41L2, IL17RA, DPAGT1, ENTPD8, KCNJ10, LST1, CLCN1, ABCC10, CHODL, SYVN1, HMBS, IMMT, SUMO1, CDK4, ANTXR1,
KCNK10, PLXNB2, LRRTM4, RBMS1, GPRC5A, FGF7, AQP8, MDK, IPO7, MUC5B, MOSPD3, ADGRB3, VCP, SSTR1, FUT2, EFNB3, SLC2A14, GLDN, CDK6, CMTM3, IYD, SEMA4G, GIPC1, CHST11, C1QBP,
GRM5, SLC15A1, HK1, SIGLEC14, SLC39A6, PEX19, PTGFRN, ACAN, MAPK1, NPY, NLE1, TK1, TMEM204, HMOX1, TGFB3, CDH13, SLC22A6, ACSL1, SLC37A4, NETO1, TLR8, HTR1B, TNFRSF17, NID1, FZD5,
SPPL3, MMP13, BRS3, OTOF, SLC16A1, LRRC32, CD83, PTGFR, APAF1, PTPA, GUK1, RIGI, ACVR1C, BOK, KPNA2, LTB, VN1R1, RYR2, CALY, HTR1A, ADCYAP1, GYG1, SYNGR2, PKD1P6, ORAI3,
CD300LD, SLC28A1, SLC29A4, TFPI, LAIR1, LGALS1, SMURF1, CRK, AKAP17A, GJC3, FIBCD1, PRRG2, SEMA3F, HRH2, DRD3, CSN2, CNTNAP1, AGRP, GPR162, APEH, DERL1, COL18A1, CLEC6A, ASGR1, GAL,
SEL1L, ERN2, SLC22A2, DCLK3, PPA1, RAET1L, GAST, GALNT12, UNC80, BNIP3L, SIDT1, CD200, PLPP5, LRIT3, SMPD1

Set: integral component of membrane
The component of a membrane consisting of gene products and protein complexes that have some part that penetrates at least one leaflet of the membrane bilayer. This component includes gene products that are buried in the bilayer with no exposure outside the bilayer. (Gene Ontology, GO_0016021)
